Organism: Mus musculus
Source: CellMarker 2.0
Tissue: Nerve
Condition: normal

Marker genes (3):
- Lhx5 (LIM homeobox protein 5): experiment (PMID 35063128)
- Otx2 (orthodenticle homeobox 2): experiment (PMID 35063128)
- Six3 (sine oculis-related homeobox 3): experiment (PMID 35063128)

Cell type: Anterior neural progenitor cell, Nerve
Papers: Multi-layered regulation of neuroectoderm differentiation by retinoic acid in a primitive streak-like context. Stem cell reports 2022 (PMID 35063128)
